Gene list: Testicular cancer
Species: Homo sapiens
Database: Enrichr library Jensen DISEASES
Set type: genes associated with a disease
Resource: http://diseases.jensenlab.org/

Genes (17):
POM121L12, AKAP9, SLC25A31, ITGA4, KRAS, UCK2, EYS, KIT, ATF7IP, CTNNB1, BAK1, DMRT1, ADD2, CENPE, KITLG, PCDH11X, SPRY4
